Organism: Homo sapiens
Source: Enrichr library Virus-Host PPI P-HIPSTer 2020
Set type: human proteins that interact, or are predicted to interact, with a virus or viral protein
Resource: http://phipster.org/

Genes (35):
ATM, BRCA1, ELAVL1, ESR1, FN1, GRB2, MDM2, NPM1, PSMC5, RAD23B, RB1, RBL1, RBL2, SFN, SIRT1, SQSTM1, SRC, STAT1, STAT3, SUMO1, TAP2, TARS1, TERF1, TERF2, TK1,
TRIM28, UBC, VCAM1, VCP, YWHAB, YWHAE, YWHAG, YWHAH, YWHAQ, YWHAZ

Gene list: Human papillomavirus 9 early protein (gene: E1)
